Organism: Bos taurus
Source: Gene Ontology annotations
Aspect: molecular function
Evidence codes: IEA electronic annotation

Genes annotated directly (2):
- ATP6V0D1 (ATPase H+ transporting V0 subunit d1): contributes to, IEA
- ATP6V1D (ATPase H+ transporting V1 subunit D): contributes to, IEA

GO term: guanyl nucleotide exchange factor activator activity
Binds to and increases the activity of a guanyl nucleotide exchange factor.
Identifier: GO:0160124
Parent terms: is a enzyme activator activity
